Organism: Candida albicans SC5314
Source: Gene Ontology annotations
Aspect: cellular component
Evidence codes: IEA electronic annotation

Genes annotated directly (2):
- GLC7: part of, IEA
- SDS22 (type 1 protein phosphatase-activating protein): part of, IEA

GO term: PTW/PP1 phosphatase complex
A protein serine/threonine phosphatase complex that contains a catalytic subunit (PPP1CA, PPP1CB or PPP1CC) and the regulatory subunits PPP1R10 (PNUTS), TOX4 and WDR82, and plays a role in the control of chromatin structure and cell cycle progression during the transition from mitosis into interphase.
Identifier: GO:0072357
Parent terms: is a protein phosphatase type 1 complex
